Organism: Mus musculus
Source: miEAA, NPInter mature

microRNAs (4):
mmu-miR-124-3p, mmu-miR-1971, mmu-miR-1981-5p, mmu-miR-434-3p

microRNA set: H3f3a
